embryonic lethality prior to tooth bud stage
Mus musculus, Mouse Genome Informatics, Mammalian Phenotype annotations of single-gene genotypes

death prior to the appearance of tooth buds (Mus: E12-E12.5)

Identifier: MP:0013293
Parent terms: is a embryonic lethality
Child terms with annotated genes: embryonic lethality prior to organogenesis (1235); embryonic lethality prior to tooth bud stage, complete penetrance (809); embryonic lethality prior to tooth bud stage, incomplete penetrance (101)
Further genes annotated only to more specific terms: 1063

Genes whose perturbation gives this phenotype (349):
- Actr5: Actr5<tm2b(EUCOMM)Wtsi>/Actr5<tm2b(EUCOMM)Wtsi>
- Acvr1: Acvr1<tm1.1(KOMP)Vlcg>/Acvr1<tm1.1(KOMP)Vlcg>
- Acvr1b: Acvr1b<tm1.1(KOMP)Vlcg>/Acvr1b<tm1.1(KOMP)Vlcg>
- Adss2: Adss2<tm1b(EUCOMM)Wtsi>/Adss2<tm1b(EUCOMM)Wtsi>
- Ahcy: Ahcy<tm1b(EUCOMM)Hmgu>/Ahcy<tm1b(EUCOMM)Hmgu>
- Alg10: Alg10b<tm1.1(KOMP)Vlcg>/Alg10b<tm1.1(KOMP)Vlcg>
- Alg8: Alg8<em1(IMPC)J>/Alg8<em1(IMPC)J>
- Alg9: Alg9<em1(IMPC)J>/Alg9<em1(IMPC)J>
- Anapc4: Anapc4<tm1b(EUCOMM)Wtsi>/Anapc4<tm1b(EUCOMM)Wtsi>
- Ankfy1: Ankfy1<tm1b(KOMP)Mbp>/Ankfy1<tm1b(KOMP)Mbp>
- Ap2s1: Ap2s1<em1(IMPC)Tcp>/Ap2s1<em1(IMPC)Tcp>
- Aph1a: Aph1a<tm1b(KOMP)Mbp>/Aph1a<tm1b(KOMP)Mbp>
- Arf4: Arf4<tm1b(KOMP)Wtsi>/Arf4<tm1b(KOMP)Wtsi>
- Arhgap29: Arhgap29<em1(IMPC)J>/Arhgap29<em1(IMPC)J>
- Armc2: Armc2<tm1b(EUCOMM)Hmgu>/Armc2<tm1b(EUCOMM)Hmgu>
- Arpc1a: Arpc1a<em1(IMPC)J>/Arpc1a<em1(IMPC)J>
- Asf1a: Asf1a<tm1b(KOMP)Wtsi>/Asf1a<tm1b(KOMP)Wtsi>
- Ate1: Ate1<em1(IMPC)Ccpcz>/Ate1<em1(IMPC)Ccpcz>
- Atp1a1: Atp1a1<em1(IMPC)Ccpcz>/Atp1a1<em1(IMPC)Ccpcz>
- Atp1b3: Atp1b3<em1(IMPC)Bay>/Atp1b3<em1(IMPC)Bay>
- Atp5f1b: Atp5f1b<tm1b(EUCOMM)Hmgu>/Atp5f1b<tm1b(EUCOMM)Hmgu>
- Atp6v0a1: Atp6v0a1<tm1b(EUCOMM)Hmgu>/Atp6v0a1<tm1b(EUCOMM)Hmgu>
- Atp6v0d1: Atp6v0d1<tm1b(EUCOMM)Hmgu>/Atp6v0d1<tm1b(EUCOMM)Hmgu>
- Atp6v1b2: Atp6v1b2<tm1b(KOMP)Wtsi>/Atp6v1b2<tm1b(KOMP)Wtsi>
- Atp6v1c1: Atp6v1c1<tm1b(NCOM)Mfgc>/Atp6v1c1<tm1b(NCOM)Mfgc>
- Atp6v1d (ATPase, H+ transporting, lysosomal V1 subunit D): Atp6v1d<tm1b(EUCOMM)Hmgu>/Atp6v1d<tm1b(EUCOMM)Hmgu>
- Atr (ataxia telangiectasia and Rad3 related): Atr<tm1b(KOMP)Wtsi>/Atr<tm1b(KOMP)Wtsi>
- Aurka: Aurka<tm1b(EUCOMM)Hmgu>/Aurka<tm1b(EUCOMM)Hmgu>
- B2m: B2m<tm1b(EUCOMM)Wtsi>/B2m<tm1b(EUCOMM)Wtsi>
- B3galt6: B3galt6<em2(IMPC)Tcp>/B3galt6<em2(IMPC)Tcp>
- B4galt5: B4galt5<em1(IMPC)Tcp>/B4galt5<em1(IMPC)Tcp>
- Bcs1l: Bcs1l<tm1.1(KOMP)Vlcg>/Bcs1l<tm1.1(KOMP)Vlcg>
- Bltp2 (bridge-like lipid transfer protein family member 2): Bltp2<em1(IMPC)J>/Bltp2<em1(IMPC)J>
- Bmp2: Bmp2<tm1(KOMP)Vlcg>/Bmp2<tm1(KOMP)Vlcg> PMID:29198724
- Bmp4: Bmp4<tm1b(EUCOMM)Hmgu>/Bmp4<tm1b(EUCOMM)Hmgu>
- Bub1b: Bub1b<tm2.1Jvd>/Bub1b<tm3.1Jvd> PMID:31738183
- C2cd3: C2cd3<em1(IMPC)Tcp>/C2cd3<em1(IMPC)Tcp>
- Cactin: Cactin<em1(IMPC)Ccpcz>/Cactin<em1(IMPC)Ccpcz>
- Cars2: Cars2<em1(IMPC)Bay>/Cars2<em1(IMPC)Bay>
- Casp8: Casp8<em1(IMPC)Ccpcz>/Casp8<em1(IMPC)Ccpcz>
- Ccnq: Ccnq<tm1.1(KOMP)Vlcg>/Ccnq<tm1.1(KOMP)Vlcg>
- Cdc20: Cdc20<tm1.1(KOMP)Vlcg>/Cdc20<tm1.1(KOMP)Vlcg>
- Cdc42: Cdc42<tm1b(EUCOMM)Hmgu>/Cdc42<tm1b(EUCOMM)Hmgu>
- Cdc7: Cdc7<tm1.1(KOMP)Vlcg>/Cdc7<tm1.1(KOMP)Vlcg>
- Cdca5: Cdca5<tm1.1(KOMP)Vlcg>/Cdca5<tm1.1(KOMP)Vlcg>
- Cdk13 (cyclin dependent kinase 13): Cdk13<tm1d(EUCOMM)Hmgu>/Cdk13<tm1d(EUCOMM)Hmgu> PMID:31440507
- Cdk9: Cdk9<tm1.1(KOMP)Vlcg>/Cdk9<tm1.1(KOMP)Vlcg>
- Cenpo: Cenpo<tm1b(KOMP)Mbp>/Cenpo<tm1b(KOMP)Mbp>
- Cep83: Cep83<tm1.1(KOMP)Vlcg>/Cep83<tm1.1(KOMP)Vlcg>
- Chd1: Chd1<tm1b(KOMP)Wtsi>/Chd1<tm1b(KOMP)Wtsi>
- Chmp7: Chmp7<em1(IMPC)J>/Chmp7<em1(IMPC)J>
- Chp1: Chp1<em1(IMPC)Tcp>/Chp1<em1(IMPC)Tcp>
- Ciao2b: Ciao2b<em1(IMPC)Ccpcz>/Ciao2b<em1(IMPC)Ccpcz>
- Cinp (cyclin dependent kinase 2 interacting protein): Cinp<tm1.1(KOMP)Vlcg>/Cinp<tm1.1(KOMP)Vlcg>
- Clcc1: Clcc1<tm1b(KOMP)Mbp>/Clcc1<tm1b(KOMP)Mbp>
- Cnep1r1: Cnep1r1<em1(IMPC)J>/Cnep1r1<em1(IMPC)J>
- Coa5: Coa5<tm1b(KOMP)Wtsi>/Coa5<tm1b(KOMP)Wtsi>
- Cog5: Cog5<em1(IMPC)Ccpcz>/Cog5<em1(IMPC)Ccpcz>
- Cops8: Cops8<em1(IMPC)Ccpcz>/Cops8<em1(IMPC)Ccpcz>
- Coq2 (coenzyme Q2 4-hydroxybenzoate polyprenyltransferase): Coq2<tm1b(EUCOMM)Hmgu>/Coq2<tm1b(EUCOMM)Hmgu>
- Coq6: Coq6<tm1b(EUCOMM)Hmgu>/Coq6<tm1b(EUCOMM)Hmgu>
- Coq8b: Coq8b<tm1b(EUCOMM)Hmgu>/Coq8b<tm1b(EUCOMM)Hmgu>
- Cox15: Cox15<tm1.1(KOMP)Vlcg>/Cox15<tm1.1(KOMP)Vlcg>
- Cox18 (cytochrome c oxidase assembly protein 18): Cox18<em1(IMPC)J>/Cox18<em1(IMPC)J>
- Cox19: Cox19<tm1b(EUCOMM)Hmgu>/Cox19<tm1b(EUCOMM)Hmgu>
- Cox4i1: Cox4i1<tm1.1(KOMP)Vlcg>/Cox4i1<tm1.1(KOMP)Vlcg>
- Cr1l: Cr1l<tm1b(KOMP)Wtsi>/Cr1l<tm1b(KOMP)Wtsi>
- Cript: Cript<tm1.1(KOMP)Vlcg>/Cript<tm1.1(KOMP)Vlcg>
- Crybg1: Crybg1<tm1b(KOMP)Wtsi>/Crybg1<tm1b(KOMP)Wtsi>
- Csk: Csk<tm2b(EUCOMM)Hmgu>/Csk<tm2b(EUCOMM)Hmgu>
- Ctdp1: Ctdp1<em1(IMPC)Kmpc>/Ctdp1<em1(IMPC)Kmpc>
- Cul2: Cul2<em1(IMPC)H>/Cul2<em1(IMPC)H>
- Cul5: Cul5<tm1.1(KOMP)Vlcg>/Cul5<tm1.1(KOMP)Vlcg>
- Dbf4: Dbf4<tm1b(KOMP)Wtsi>/Dbf4<tm1b(KOMP)Wtsi>
- Ddost: Ddost<tm1.1(KOMP)Vlcg>/Ddost<tm1.1(KOMP)Vlcg>
- Ddrgk1: Ddrgk1<em1Brle>/Ddrgk1<em1Brle> PMID:28263186
- Ddx1 (DEAD box helicase 1): Ddx1<tm1b(EUCOMM)Hmgu>/Ddx1<tm1b(EUCOMM)Hmgu>
- Ddx41: Ddx41<tm1b(KOMP)Wtsi>/Ddx41<tm1b(KOMP)Wtsi>
- Ddx54: Ddx54<tm1.1(KOMP)Vlcg>/Ddx54<tm1.1(KOMP)Vlcg>
- Dhfr: Dhfr<tm1b(EUCOMM)Wtsi>/Dhfr<tm1b(EUCOMM)Wtsi>
- Dhx30: Dhx30<tm1.1(KOMP)Vlcg>/Dhx30<tm1.1(KOMP)Vlcg>
- Dicer1: Dicer1<tm1b(EUCOMM)Wtsi>/Dicer1<tm1b(EUCOMM)Wtsi>
- Dmap1: Dmap1<tm1.1(KOMP)Vlcg>/Dmap1<tm1.1(KOMP)Vlcg>
- Dnajc9: Dnajc9<tm1.1(KOMP)Vlcg>/Dnajc9<tm1.1(KOMP)Vlcg>
- Dnm2: Dnm2<tm1.1(KOMP)Vlcg>/Dnm2<tm1.1(KOMP)Vlcg>
- Dpm3: Dpm3<tm1.1(KOMP)Vlcg>/Dpm3<tm1.1(KOMP)Vlcg>
- Dstn: Dstn<tm1b(KOMP)Wtsi>/Dstn<tm1b(KOMP)Wtsi>
- Dync2i1: Dync2i1<em1(IMPC)Tcp>/Dync2i1<em1(IMPC)Tcp>
- Eaf1: Eaf1<tm1b(EUCOMM)Wtsi>/Eaf1<tm1b(EUCOMM)Wtsi>
- Ehbp1: Ehbp1<em1(IMPC)J>/Ehbp1<em1(IMPC)J>
- Ehmt2: Ehmt2<tm1.1(KOMP)Mbp>/Ehmt2<tm1.1(KOMP)Mbp>
- Eif1ad: Eif1ad<tm1b(EUCOMM)Hmgu>/Eif1ad<tm1b(EUCOMM)Hmgu>
- Eif2b3: Eif2b3<tm1b(EUCOMM)Hmgu>/Eif2b3<tm1b(EUCOMM)Hmgu>
- Elof1: Elof1<tm1.1(KOMP)Vlcg>/Elof1<tm1.1(KOMP)Vlcg>
- Elp3: Elp3<Gt(AQ0461)Wtsi>/Elp3<Gt(AQ0461)Wtsi> PMID:27476491
- Emc6: Emc6<tm1.1(KOMP)Vlcg>/Emc6<tm1.1(KOMP)Vlcg>
- Eomes: Eomes<tm1b(EUCOMM)Wtsi>/Eomes<tm1b(EUCOMM)Wtsi>
- Eprs1: Eprs1<tm1b(EUCOMM)Hmgu>/Eprs1<tm1b(EUCOMM)Hmgu>
- Erc1: Erc1<tm1b(EUCOMM)Hmgu>/Erc1<tm1b(EUCOMM)Hmgu>
- Ercc3: Ercc3<tm1b(NCOM)Mfgc>/Ercc3<tm1b(NCOM)Mfgc>
- Erf: Erf<tm1.1(KOMP)Mbp>/Erf<tm1.1(KOMP)Mbp>
- Exoc4: Exoc4<em1(IMPC)J>/Exoc4<em1(IMPC)J>
- Exoc8: Exoc8<tm1.1(KOMP)Vlcg>/Exoc8<tm1.1(KOMP)Vlcg>
- Exosc3: Exosc3<tm1.1(KOMP)Vlcg>/Exosc3<tm1.1(KOMP)Vlcg>
- Exosc8: Exosc8<tm1.1(KOMP)Vlcg>/Exosc8<tm1.1(KOMP)Vlcg>
- Fastkd5: Fastkd5<tm1.1(KOMP)Vlcg>/Fastkd5<tm1.1(KOMP)Vlcg>
- Fgf8 (fibroblast growth factor 8): Fgf8<tm1b(KOMP)Wtsi>/Fgf8<tm1b(KOMP)Wtsi>
- Fgfr1: Fgfr1<tm1.1(KOMP)Vlcg>/Fgfr1<tm1.1(KOMP)Vlcg>
- Fkbpl: Fkbpl<tm1.1(KOMP)Wtsi>/Fkbpl<tm1.1(KOMP)Wtsi>
- Flii: Flii<tm1b(KOMP)Mbp>/Flii<tm1b(KOMP)Mbp>
- Flnc: Flnc<em1(IMPC)Bay>/Flnc<em1(IMPC)Bay>
- Fnta: Fnta<tm1b(KOMP)Wtsi>/Fnta<tm1b(KOMP)Wtsi>
- Folr1: Folr1<tm1.1(KOMP)Vlcg>/Folr1<tm1.1(KOMP)Vlcg>
- Foxo1 (forkhead box O1): Foxo1<tm1b(EUCOMM)Wtsi>/Foxo1<tm1b(EUCOMM)Wtsi>
- Fth1: Fth1<tm1.1(KOMP)Vlcg>/Fth1<tm1.1(KOMP)Vlcg>
- Furin: Furin<tm1b(EUCOMM)Wtsi>/Furin<tm1b(EUCOMM)Wtsi>
- Fzd2: Fzd2<tm1.1(KOMP)Vlcg>/Fzd2<tm1.1(KOMP)Vlcg>
- Gart: Gart<tm1b(EUCOMM)Wtsi>/Gart<tm1b(EUCOMM)Wtsi>
- Gata2: Gata2<tm1b(KOMP)Wtsi>/Gata2<tm1b(KOMP)Wtsi>
- Gch1: Gch1<em1(IMPC)H>/Gch1<em1(IMPC)H>
- Get1: Get1<tm1.1(KOMP)Vlcg>/Get1<tm1.1(KOMP)Vlcg>
- Gfpt1: Gfpt1<tm1b(EUCOMM)Wtsi>/Gfpt1<tm1b(EUCOMM)Wtsi>
- Gjc1: Gjc1<tm1.1(KOMP)Vlcg>/Gjc1<tm1.1(KOMP)Vlcg>
- Glmn: Glmn<em1(IMPC)Bay>/Glmn<em1(IMPC)Bay>
- Glrx3: Glrx3<tm1.1(KOMP)Vlcg>/Glrx3<tm1.1(KOMP)Vlcg>
- Gna13: Gna13<tm1b(KOMP)Wtsi>/Gna13<tm1b(KOMP)Wtsi>
- Gnpda1: Gnpda1<tm1b(KOMP)Mbp>/Gnpda1<tm1b(KOMP)Mbp>
- Got1: Got1<tm1b(EUCOMM)Hmgu>/Got1<tm1b(EUCOMM)Hmgu>
- Gpaa1: Gpaa1<em1(IMPC)Bay>/Gpaa1<em1(IMPC)Bay>
- Gps1: Gps1<tm1b(KOMP)Wtsi>/Gps1<tm1b(KOMP)Wtsi>
- Gpx4: Gpx4<tm1.1(KOMP)Vlcg>/Gpx4<tm1.1(KOMP)Vlcg>
- Gtf2b: Gtf2b<tm1b(EUCOMM)Wtsi>/Gtf2b<tm1b(EUCOMM)Wtsi>
- Gtf2e2: Gtf2e2<tm1b(EUCOMM)Wtsi>/Gtf2e2<tm1b(EUCOMM)Wtsi>
- Gtf2h3: Gtf2h3<em1(IMPC)J>/Gtf2h3<em1(IMPC)J>
- Gxylt1: Gxylt1<em1(IMPC)Bay>/Gxylt1<em1(IMPC)Bay>
- Hace1: Hace1<tm1b(KOMP)Wtsi>/Hace1<tm1b(KOMP)Wtsi>
- Hdac7: Hdac7<tm1b(EUCOMM)Hmgu>/Hdac7<tm1b(EUCOMM)Hmgu>
- Hibch: Hibch<em1(IMPC)Tcp>/Hibch<em1(IMPC)Tcp>
- Hspa5: Hspa5<tm1.1(KOMP)Vlcg>/Hspa5<tm1.1(KOMP)Vlcg>
- Idh3a: Idh3a<em1(IMPC)Kmpc>/Idh3a<em1(IMPC)Kmpc>
- Ifng: Ifng<tm1.1(KOMP)Vlcg>/Ifng<tm1.1(KOMP)Vlcg>
- Ift172: Ift172<tm2b(EUCOMM)Hmgu>/Ift172<tm2b(EUCOMM)Hmgu>
- Ift43: Ift43<tm1b(EUCOMM)Hmgu>/Ift43<tm1b(EUCOMM)Hmgu>
- Ift52: Ift52<em1(IMPC)Bay>/Ift52<em1(IMPC)Bay>
- Ift54: Traf3ip1<em1(IMPC)Bay>/Traf3ip1<em1(IMPC)Bay>
- Ik: Ik<em2(IMPC)Kmpc>/Ik<em2(IMPC)Kmpc>
- Il6st: Il6st<tm1b(KOMP)Mbp>/Il6st<tm1b(KOMP)Mbp>
- Ints10 (integrator complex subunit 10): Ints10<tm1b(KOMP)Wtsi>/Ints10<tm1b(KOMP)Wtsi>
- Ipo11: Ipo11<tm1.1(KOMP)Vlcg>/Ipo11<tm1.1(KOMP)Vlcg>
- Ipo9: Ipo9<em1(IMPC)Bay>/Ipo9<em1(IMPC)Bay>
- Ippk: Ippk<tm1b(KOMP)Wtsi>/Ippk<tm1b(KOMP)Wtsi>
- Isca1: Isca1<tm1b(KOMP)Wtsi>/Isca1<tm1b(KOMP)Wtsi>
- Itgb8: Itgb8<tm1b(KOMP)Wtsi>/Itgb8<tm1b(KOMP)Wtsi>
- Iws1: Iws1<em1(IMPC)J>/Iws1<em1(IMPC)J>
- Junb: Junb<tm1b(EUCOMM)Hmgu>/Junb<tm1b(EUCOMM)Hmgu>
- Kat5: Kat5<tm1.1(KOMP)Vlcg>/Kat5<tm1.1(KOMP)Vlcg>
- Kcna10: Kcna10<em3(IMPC)Mbp>/Kcna10<em3(IMPC)Mbp>
- Kctd5: Kctd5<em1(IMPC)J>/Kctd5<em1(IMPC)J>
- Kdm8: Kdm8<tm1b(EUCOMM)Wtsi>/Kdm8<tm1b(EUCOMM)Wtsi>
- Krit1: Krit1<tm1.1(KOMP)Vlcg>/Krit1<tm1.1(KOMP)Vlcg>
- Lamtor1: Lamtor1<tm1b(KOMP)Wtsi>/Lamtor1<tm1b(KOMP)Wtsi>
- Lamtor4: Lamtor4<em1(IMPC)Ccpcz>/Lamtor4<em1(IMPC)Ccpcz>
- Lemd2: Lemd2<em1(IMPC)Bay>/Lemd2<em1(IMPC)Bay>
- Lipt2 (lipoyl(octanoyl) transferase 2 (putative)): Lipt2<em1(IMPC)Bay>/Lipt2<em1(IMPC)Bay>
- Lmbrd1: Lmbrd1<tm1b(EUCOMM)Hmgu>/Lmbrd1<tm1b(EUCOMM)Hmgu>
- Lss: Lss<tm1b(KOMP)Wtsi>/Lss<tm1b(KOMP)Wtsi>
- Map3k7: Map3k7<tm1b(EUCOMM)Wtsi>/Map3k7<tm1b(EUCOMM)Wtsi>
- Mcm4: Mcm4<tm1b(KOMP)Mbp>/Mcm4<tm1b(KOMP)Mbp>
- Mdh1: Mdh1<em1(IMPC)Bay>/Mdh1<em1(IMPC)Bay>
- Mdh2: Mdh2<em1(IMPC)Bay>/Mdh2<em1(IMPC)Bay>
- Med1: Med1<tm3b(EUCOMM)Wtsi>/Med1<tm3b(EUCOMM)Wtsi>
- Med11: Med11<tm1.1(KOMP)Vlcg>/Med11<tm1.1(KOMP)Vlcg>
- Med28: Med28<tm1.1(KOMP)Vlcg>/Med28<tm1.1(KOMP)Vlcg>
- Mettl16: Mettl16<tm1b(KOMP)Mbp>/Mettl16<tm1b(KOMP)Mbp>
- Mettl3: Mettl3<em1(IMPC)Tcp>/Mettl3<em1(IMPC)Tcp>
- Mims1: Fam210a<tm1b(EUCOMM)Wtsi>/Fam210a<tm1b(EUCOMM)Wtsi>
- Mphosph8: Mphosph8<em1(IMPC)J>/Mphosph8<em1(IMPC)J>
- Mrm3: Mrm3<tm1.1(KOMP)Vlcg>/Mrm3<tm1.1(KOMP)Vlcg>
- Mrpl18: Mrpl18<tm1.1(KOMP)Vlcg>/Mrpl18<tm1.1(KOMP)Vlcg>
- Mrpl47: Mrpl47<tm1.1(KOMP)Vlcg>/Mrpl47<tm1.1(KOMP)Vlcg>
- Mrpl51: Mrpl51<tm1.1(KOMP)Vlcg>/Mrpl51<tm1.1(KOMP)Vlcg>
- Mrps25: Mrps25<tm1.1(KOMP)Vlcg>/Mrps25<tm1.1(KOMP)Vlcg>
- Mtch2 (mitochondrial carrier 2): Mtch2<tm1b(EUCOMM)Hmgu>/Mtch2<tm1b(EUCOMM)Hmgu>
- Mtpap: Mtpap<tm1.1(KOMP)Vlcg>/Mtpap<tm1.1(KOMP)Vlcg>
- Mvk: Mvk<em1(IMPC)Tcp>/Mvk<em1(IMPC)Tcp>
- Mybl2 (Myb proto-oncogene like 2): Mybl2<tm1.1(KOMP)Vlcg>/Mybl2<tm1.1(KOMP)Vlcg>
- Myo18a: Myo18a<tm1b(KOMP)Wtsi>/Myo18a<tm1b(KOMP)Wtsi> PMID:30737279
- Myrf: Myrf<em1(IMPC)Bay>/Myrf<em1(IMPC)Bay>
- Naa38: Naa38<em1(IMPC)Ccpcz>/Naa38<em1(IMPC)Ccpcz>
- Nadk2: Nadk2<em1(IMPC)J>/Nadk2<em1(IMPC)J>
- Nae1: Nae1<tm1b(EUCOMM)Wtsi>/Nae1<tm1b(EUCOMM)Wtsi>
- Nampt: Nampt<tm1.1(KOMP)Vlcg>/Nampt<tm1.1(KOMP)Vlcg>
- Nans: Nans<em1(IMPC)Tcp>/Nans<em1(IMPC)Tcp>
- Ncoa5: Ncoa5<tm1.1(KOMP)Mbp>/Ncoa5<tm1.1(KOMP)Mbp>
- Ndufaf5: Ndufaf5<em1(IMPC)Bay>/Ndufaf5<em1(IMPC)Bay>
- Ndufaf8: Ndufaf8<em1(IMPC)Bay>/Ndufaf8<em1(IMPC)Bay>
- Ndufb5: Ndufb5<em1(IMPC)Bay>/Ndufb5<em1(IMPC)Bay>
- Ndufs2: Ndufs2<em1(IMPC)Tcp>/Ndufs2<em1(IMPC)Tcp>
- Nme6: Nme6<tm1.1(KOMP)Vlcg>/Nme6<tm1.1(KOMP)Vlcg>
- Nodal: Nodal<tm1b(EUCOMM)Wtsi>/Nodal<tm1b(EUCOMM)Wtsi>
- Nol10: Nol10<em1(IMPC)Bay>/Nol10<em1(IMPC)Bay>
- Nr2c2: Nr2c2<tm1b(EUCOMM)Wtsi>/Nr2c2<tm1b(EUCOMM)Wtsi>
- Nr6a1: Nr6a1<tm1b(EUCOMM)Wtsi>/Nr6a1<tm1b(EUCOMM)Wtsi>
- Nsf: Nsf<tm1b(KOMP)Mbp>/Nsf<tm1b(KOMP)Mbp>
- Nsmce1: Nsmce1<em1(IMPC)Wtsi>/Nsmce1<em1(IMPC)Wtsi>
- Nsmce2: Nsmce2<em1(IMPC)Bay>/Nsmce2<em1(IMPC)Bay>
- Opa1: Opa1<em1(IMPC)Bay>/Opa1<em1(IMPC)Bay>
- Oxa1l: Oxa1l<em1(IMPC)Bay>/Oxa1l<em1(IMPC)Bay>
- P4hb: P4hb<tm1b(KOMP)Wtsi>/P4hb<tm1b(KOMP)Wtsi>
- Pak2: Pak2<em1(IMPC)H>/Pak2<em1(IMPC)H>
- Palb2 (partner and localizer of BRCA2): Palb2<tm1.1(KOMP)Vlcg>/Palb2<tm1.1(KOMP)Vlcg>
- Parg: Parg<tm2b(KOMP)Mbp>/Parg<tm2b(KOMP)Mbp>
- Pcgf1: Pcgf1<tm1.1(KOMP)Vlcg>/Pcgf1<tm1.1(KOMP)Vlcg>
- Pde12: Pde12<tm1b(KOMP)Wtsi>/Pde12<tm1b(KOMP)Wtsi>
- Pdhb: Pdhb<em1(IMPC)Bay>/Pdhb<em1(IMPC)Bay>
- Pdss2: Pdss2<tm1b(EUCOMM)Hmgu>/Pdss2<tm1b(EUCOMM)Hmgu>
- Pes1: Pes1<tm1b(EUCOMM)Wtsi>/Pes1<tm1b(EUCOMM)Wtsi>
- Pgm1: Pgm1<em1(IMPC)J>/Pgm1<em1(IMPC)J>
- Pi4ka: Pi4ka<tm1b(EUCOMM)Wtsi>/Pi4ka<tm1b(EUCOMM)Wtsi>
- Pibf1: Pibf1<tm1.1(KOMP)Vlcg>/Pibf1<tm1.1(KOMP)Vlcg>
- Pigh: Pigh<tm1.1(KOMP)Vlcg>/Pigh<tm1.1(KOMP)Vlcg>
- Pigm: Pigm<tm1.1(KOMP)Vlcg>/Pigm<tm1.1(KOMP)Vlcg>
- Pigq: Pigq<tm2b(EUCOMM)Wtsi>/Pigq<tm2b(EUCOMM)Wtsi>
- Pigx (phosphatidylinositol glycan anchor biosynthesis, class X): Pigx<em1(IMPC)Bay>/Pigx<em1(IMPC)Bay>
- Pik3c2a: Pik3c2a<tm1b(EUCOMM)Hmgu>/Pik3c2a<tm1b(EUCOMM)Hmgu>
- Plk1: Plk1<tm1b(EUCOMM)Hmgu>/Plk1<tm1b(EUCOMM)Hmgu>
- Plod3: Plod3<tm1.1(KOMP)Wtsi>/Plod3<tm1.1(KOMP)Wtsi>
- Plpp3: Plpp3<tm1b(EUCOMM)Hmgu>/Plpp3<tm1b(EUCOMM)Hmgu>
- Pmm2: Pmm2<tm1b(EUCOMM)Hmgu>/Pmm2<tm1b(EUCOMM)Hmgu>
- Pnn: Pnn<tm1.1(KOMP)Vlcg>/Pnn<tm1.1(KOMP)Vlcg>
- Pola2: Pola2<tm1b(KOMP)Mbp>/Pola2<tm1b(KOMP)Mbp>
- Polr2h: Polr2h<tm1.1(KOMP)Wtsi>/Polr2h<tm1.1(KOMP)Wtsi>
- Polr3a: Polr3a<em2(IMPC)Tcp>/Polr3a<em2(IMPC)Tcp>
- Polr3b: Polr3b<em7(IMPC)Tcp>/Polr3b<em7(IMPC)Tcp>
- Polr3h: Polr3h<em1Cfe>/Polr3h<em1Cfe> PMID:30830215
- Ppa2: Ppa2<em1(IMPC)J>/Ppa2<em1(IMPC)J>
- Pparg: Pparg<tm1b(KOMP)Wtsi>/Pparg<tm1b(KOMP)Wtsi>
- Ppox: Ppox<em1(IMPC)J>/Ppox<em1(IMPC)J>
- Ppp1r35: Ppp1r35<tm1.1(KOMP)Vlcg>/Ppp1r35<tm1.1(KOMP)Vlcg>
- Prdm1: Prdm1<em1(IMPC)Bay>/Prdm1<em1(IMPC)Bay>
- Prdm10: Prdm10<tm1b(EUCOMM)Hmgu>/Prdm10<tm1b(EUCOMM)Hmgu>
- Prep: Prep<tm1b(KOMP)Wtsi>/Prep<tm1b(KOMP)Wtsi>
- Prpf18: Prpf18<tm1.1(KOMP)Vlcg>/Prpf18<tm1.1(KOMP)Vlcg>
- Prpf3: Prpf3<tm1b(KOMP)Wtsi>/Prpf3<tm1b(KOMP)Wtsi>
- Prune1: Prune1<tm1.1(KOMP)Vlcg>/Prune1<tm1.1(KOMP)Vlcg>
- Ptpn12: Ptpn12<tm1b(NCOM)Mfgc>/Ptpn12<tm1b(NCOM)Mfgc>
- Rad1: Rad1<tm1b(KOMP)Wtsi>/Rad1<tm1b(KOMP)Wtsi>
- Rad9a: Rad9a<tm1.1(KOMP)Wtsi>/Rad9a<tm1.1(KOMP)Wtsi>
- Ranbp2: Ranbp2<tm1.1(KOMP)Vlcg>/Ranbp2<tm1.1(KOMP)Vlcg>
- Rapgef2: Rapgef2<em1(IMPC)H>/Rapgef2<em1(IMPC)H>
- Rasa1: Rasa1<tm1b(EUCOMM)Hmgu>/Rasa1<tm1b(EUCOMM)Hmgu>
- Rbpj: Rbpj<tm1b(EUCOMM)Hmgu>/Rbpj<tm1b(EUCOMM)Hmgu>
- Rft1: Rft1<tm1b(KOMP)Wtsi>/Rft1<tm1b(KOMP)Wtsi>
- Rgp1: Rgp1<tm1.1(KOMP)Vlcg>/Rgp1<tm1.1(KOMP)Vlcg>
- Rint1: Rint1<tm1b(KOMP)Wtsi>/Rint1<tm1b(KOMP)Wtsi>
- Ripk3: Ripk3<tm2Vmd>/Ripk3<tm2Vmd> PMID:24557836
- Rnaseh2a: Rnaseh2a<em1(IMPC)Tcp>/Rnaseh2a<em1(IMPC)Tcp>
- Rnf121: Rnf121<tm1b(EUCOMM)Hmgu>/Rnf121<tm1b(EUCOMM)Hmgu>
- Rnmt: Rnmt<tm1b(KOMP)Mbp>/Rnmt<tm1b(KOMP)Mbp>
- Romo1: Romo1<em1(IMPC)Kmpc>/Romo1<em1(IMPC)Kmpc>
- Rpa1: Rpa1<tm1b(KOMP)Wtsi>/Rpa1<tm1b(KOMP)Wtsi>
- Rprd2: Rprd2<em1(IMPC)J>/Rprd2<em1(IMPC)J>
- Rptor: Rptor<tm2b(EUCOMM)Wtsi>/Rptor<tm2b(EUCOMM)Wtsi>
- Rrs1: Rrs1<tm1.1(KOMP)Vlcg>/Rrs1<tm1.1(KOMP)Vlcg>
- Rtraf: Rtraf<tm1b(EUCOMM)Hmgu>/Rtraf<tm1b(EUCOMM)Hmgu>
- Sacm1l: Sacm1l<tm1b(KOMP)Wtsi>/Sacm1l<tm1b(KOMP)Wtsi>
- Sass6: Sass6<em1(IMPC)Bay>/Sass6<em1(IMPC)Bay>
- Sbno1: Sbno1<tm1b(EUCOMM)Hmgu>/Sbno1<tm1b(EUCOMM)Hmgu>
- Sdhc: Sdhc<tm1b(EUCOMM)Wtsi>/Sdhc<tm1b(EUCOMM)Wtsi>
- Sec31a: Sec31a<em3(IMPC)H>/Sec31a<em3(IMPC)H>
- Sec63: Sec63<tm1b(EUCOMM)Hmgu>/Sec63<tm1b(EUCOMM)Hmgu>
- Septin11: Septin11<em1(IMPC)Tcp>/Septin11<em1(IMPC)Tcp>
- Slbp: Slbp<tm1.1(KOMP)Vlcg>/Slbp<tm1.1(KOMP)Vlcg>
- Slc25a39: Slc25a39<em1(IMPC)Bay>/Slc25a39<em1(IMPC)Bay>
- Slc30a9 (solute carrier family 30 (zinc transporter), member 9): Slc30a9<em1(IMPC)Bay>/Slc30a9<em1(IMPC)Bay>
- Slc35b4: Slc35b4<tm1.1(KOMP)Vlcg>/Slc35b4<tm1.1(KOMP)Vlcg>
- Slc39a4: Slc39a4<tm1.1(KOMP)Wtsi>/Slc39a4<tm1.1(KOMP)Wtsi>
- Slc39a7: Slc39a7<tm1.1(KOMP)Mbp>/Slc39a7<tm1.1(KOMP)Mbp>
- Slc40a1: Slc40a1<tm1b(EUCOMM)Hmgu>/Slc40a1<tm1b(EUCOMM)Hmgu>
- Smo: Smo<tm1b(KOMP)Wtsi>/Smo<tm1b(KOMP)Wtsi>
- Snapc1: Snapc1<tm1b(KOMP)Mbp>/Snapc1<tm1b(KOMP)Mbp>
- Snapin: Snapin<tm1.1(KOMP)Vlcg>/Snapin<tm1.1(KOMP)Vlcg>
- Snrnp27: Snrnp27<tm1b(EUCOMM)Wtsi>/Snrnp27<tm1b(EUCOMM)Wtsi>
- Sptssa: Sptssa<tm1b(KOMP)Wtsi>/Sptssa<tm1b(KOMP)Wtsi>
- Spty2d1 (SPT2 chromatin protein domain containing 1): Spty2d1<em1(IMPC)J>/Spty2d1<em1(IMPC)J>
- Srd5a3: Srd5a3<tm1b(EUCOMM)Wtsi>/Srd5a3<tm1b(EUCOMM)Wtsi>
- Srp9: Srp9<tm1.1(KOMP)Vlcg>/Srp9<tm1.1(KOMP)Vlcg>
- Srprb: Srprb<tm2b(EUCOMM)Hmgu>/Srprb<tm2b(EUCOMM)Hmgu>
- Stt3b: Stt3b<em1(IMPC)J>/Stt3b<em1(IMPC)J>
- Stx18: Stx18<tm2b(KOMP)Wtsi>/Stx18<tm2b(KOMP)Wtsi>
- Stx3: Stx3<tm1.1(KOMP)Vlcg>/Stx3<tm1.1(KOMP)Vlcg>
- Suclg1 (succinate-CoA ligase, GDP-forming, alpha subunit): Suclg1<em2(IMPC)Bay>/Suclg1<em2(IMPC)Bay>
- Sufu: Sufu<tm1b(KOMP)Wtsi>/Sufu<tm1b(KOMP)Wtsi>
- Sugt1: Sugt1<tm1b(KOMP)Wtsi>/Sugt1<tm1b(KOMP)Wtsi>
- Supt4a (SPT4A, DSIF elongation factor subunit): Supt4a<tm1b(EUCOMM)Hmgu>/Supt4a<tm1b(EUCOMM)Hmgu>
- Taf8: Taf8<tm2b(EUCOMM)Wtsi>/Taf8<tm2b(EUCOMM)Wtsi>
- Tango6: Tango6<tm1b(EUCOMM)Hmgu>/Tango6<tm1b(EUCOMM)Hmgu>
- Tars2: Tars2<tm1b(EUCOMM)Hmgu>/Tars2<tm1b(EUCOMM)Hmgu>
- Tasor: Tasor<em1(IMPC)Ccpcz>/Tasor<em1(IMPC)Ccpcz>
- Tatdn2: Tatdn2<tm1b(EUCOMM)Hmgu>/Tatdn2<tm1b(EUCOMM)Hmgu>
- Tbx4: Tbx4<tm4b(EUCOMM)Wtsi>/Tbx4<tm4b(EUCOMM)Wtsi>
- Tead1: Tead1<tm1b(KOMP)Wtsi>/Tead1<tm1b(KOMP)Wtsi>
- Tedc1: Tedc1<em1(IMPC)Tcp>/Tedc1<em1(IMPC)Tcp>
- Tedc2: Tedc2<em1(IMPC)J>/Tedc2<em1(IMPC)J>
- Tek: Tek<tm1b(EUCOMM)Hmgu>/Tek<tm1b(EUCOMM)Hmgu>
- Tfeb: Tfeb<tm1b(EUCOMM)Wtsi>/Tfeb<tm1b(EUCOMM)Wtsi>
- Tfrc (transferrin receptor): Tfrc<em1(IMPC)H>/Tfrc<em1(IMPC)H>
- Thap1: Thap1<em1(IMPC)J>/Thap1<em1(IMPC)J>
- Thoc1: Thoc1<em1(IMPC)Ccpcz>/Thoc1<em1(IMPC)Ccpcz>
- Thoc6: Thoc6<em5(IMPC)Tcp>/Thoc6<em5(IMPC)Tcp>
- Timm22: Timm22<tm1b(KOMP)Wtsi>/Timm22<tm1b(KOMP)Wtsi>
- Timm50: Timm50<tm1b(EUCOMM)Wtsi>/Timm50<tm1b(EUCOMM)Wtsi>
- Tiprl: Tiprl<tm1.1(KOMP)Vlcg>/Tiprl<tm1.1(KOMP)Vlcg>
- Tkt (transketolase): Tkt<em1(IMPC)H>/Tkt<em1(IMPC)H>
- Tm9sf2: Tm9sf2<em1(IMPC)Tcp>/Tm9sf2<em1(IMPC)Tcp>
- Tmem237 (transmembrane protein 237): Tmem237<tm1b(EUCOMM)Hmgu>/Tmem237<tm1b(EUCOMM)Hmgu>
- Tmem41b: Tmem41b<tm1b(KOMP)Wtsi>/Tmem41b<tm1b(KOMP)Wtsi>
- Tmem70: Tmem70<em2(IMPC)Bay>/Tmem70<em2(IMPC)Bay>
- Tnnc1: Tnnc1<em1(IMPC)J>/Tnnc1<em1(IMPC)J>
- Traf7: Traf7<em1(IMPC)Tcp>/Traf7<em1(IMPC)Tcp>
- Trim33: Trim33<em1(IMPC)Tcp>/Trim33<em1(IMPC)Tcp>
- Trp53bp2 (transformation related protein 53 binding protein 2): Trp53bp2<tm1b(EUCOMM)Hmgu>/Trp53bp2<tm1b(EUCOMM)Hmgu>
- Trpm7: Trpm7<tm1b(KOMP)Wtsi>/Trpm7<tm1b(KOMP)Wtsi>
- Tspan14: Tspan14<em1(IMPC)H>/Tspan14<em1(IMPC)H>
- Ttbk2: Ttbk2<em1(IMPC)J>/Ttbk2<em1(IMPC)J>
- Ubp1 (upstream binding protein 1): Ubp1<tm1b(KOMP)Mbp>/Ubp1<tm1b(KOMP)Mbp>
- Ubr4: Ubr4<tm1b(EUCOMM)Hmgu>/Ubr4<tm1b(EUCOMM)Hmgu>
- Uox: Uox<em1(IMPC)Ccpcz>/Uox<em1(IMPC)Ccpcz>
- Uqcrc1: Uqcrc1<em1(IMPC)Bay>/Uqcrc1<em1(IMPC)Bay>
- Uqcrq: Uqcrq<tm1b(EUCOMM)Hmgu>/Uqcrq<tm1b(EUCOMM)Hmgu>
- Urm1 (ubiquitin related modifier 1): Urm1<em1(IMPC)J>/Urm1<em1(IMPC)J>
- Usb1: Usb1<em1(IMPC)Bay>/Usb1<em1(IMPC)Bay>
- Vps13d: Vps13d<tm1e.1(KOMP)Wtsi>/Vps13d<tm1e.1(KOMP)Wtsi>
- Vps25: Vps25<tm1.1(KOMP)Vlcg>/Vps25<tm1.1(KOMP)Vlcg>
- Vrk1: Vrk1<em1(IMPC)Mbp>/Vrk1<em1(IMPC)Mbp>
- Wars2: Wars2<tm1.1(KOMP)Vlcg>/Wars2<tm1.1(KOMP)Vlcg>
- Washc3: Washc3<tm1.1(KOMP)Vlcg>/Washc3<tm1.1(KOMP)Vlcg>
- Wdr12: Wdr12<tm1.1(KOMP)Vlcg>/Wdr12<tm1.1(KOMP)Vlcg>
- Wdr24: Wdr24<tm1b(KOMP)Mbp>/Wdr24<tm1b(KOMP)Mbp>
- Wee1 (WEE 1 homolog 1 (S. pombe)): Wee1<tm1b(EUCOMM)Wtsi>/Wee1<tm1b(EUCOMM)Wtsi>
- Wwc2: Wwc2<em1(IMPC)Bay>/Wwc2<em1(IMPC)Bay>
- Xpo4: Xpo4<em1Gshan>/Xpo4<em1Gshan> PMID:36182935
- Xrcc3: Xrcc3<tm1b(KOMP)Mbp>/Xrcc3<tm1b(KOMP)Mbp>
- Yars1: Yars1<tm1b(KOMP)Wtsi>/Yars1<tm1b(KOMP)Wtsi>
- Yipf5: Yipf5<tm1b(EUCOMM)Hmgu>/Yipf5<tm1b(EUCOMM)Hmgu>
- Zc3h8: Zc3h8<em1(IMPC)Ccpcz>/Zc3h8<em1(IMPC)Ccpcz>
- Zfp830: Zfp830<tm1b(EUCOMM)Hmgu>/Zfp830<tm1b(EUCOMM)Hmgu>
- Zmiz2: Zmiz2<tm1.1(KOMP)Vlcg>/Zmiz2<tm1.1(KOMP)Vlcg>
- Zmym2: Zmym2<em1(IMPC)Bay>/Zmym2<em1(IMPC)Bay>
